Organism: Candida albicans SC5314
Source: Gene Ontology annotations
Aspect: cellular component
Evidence codes: IBA biological aspect of ancestor; IEA electronic annotation

Genes annotated directly (1):
- SEM1: part of, IBA

Genes annotated directly: part of, IEA (4):
- RPN1
- RPN11
- RPN2
- RPN3

Further genes annotated to more specific terms (29):
- CAALFM_C100820WA (uncharacterized protein)
- RPN12
- PR26
- PRE3
- RPN5
- PUP2
- RPN8
- RPN7
- PRE7
- RPN9
- PRE2
- PRE1
- PRE5
- RPT4
- RPT5
- PRE6
- PRE8
- PUP3
- RPT2
- PRE9
- PRE4
- RPT1
- RPN13
- PRE10
- SCL1
- RPN10
- RPN6
- RPT6
- PUP1

GO term: proteasome complex
A large multisubunit complex which catalyzes protein degradation, found in eukaryotes, archaea and some bacteria. In eukaryotes, this complex consists of the barrel shaped proteasome core complex and one or two associated proteins or complexes that act in regulating entry into or exit from the core.
Identifier: GO:0000502
Synonyms: proteasome
Parent terms: is a intracellular protein-containing complex; is a endopeptidase complex
Child terms with annotated genes: proteasome core complex (14); proteasome accessory complex (19)
